Organism: Gallus gallus
Source: Gene Ontology annotations
Aspect: biological process
Evidence codes: IBA biological aspect of ancestor; IEA electronic annotation

Genes annotated directly (8):
- POP1 (POP1 homolog, ribonuclease P/MRP subunit): involved in, IEA; IBA
- POP4 (POP4 homolog, ribonuclease P/MRP subunit): involved in, IEA
- POP5 (POP5 homolog, ribonuclease P/MRP subunit): involved in, IEA
- PRORP (protein only RNase P catalytic subunit): involved in, IBA
- RPP25 (ribonuclease P/MRP subunit p25): involved in, IBA; IEA
- RPP25L (ribonuclease P/MRP 25kDa subunit-like): involved in, IBA
- RPP38 (ribonuclease P/MRP subunit p38): involved in, IEA; IBA
- SSB (Sjogren syndrome antigen B): involved in, IEA

GO term: tRNA 5'-leader removal
Generation of the mature 5'-end of the tRNA, usually via an endonucleolytic cleavage by RNase P.
Identifier: GO:0001682
Synonyms: tRNA 5' leader removal
Parent terms: is a tRNA 5'-end processing
